Gene list: PSMG1
Species: Homo sapiens
Database: Enrichr library BioPlex 2017
Set type: proteins that physically interact with the named protein or belong to its complex
Resource: http://bioplex.hms.harvard.edu/

Genes (12):
- FOXR2 (forkhead box R2)
- PSMB4 (proteasome 20S subunit beta 4)
- PSMG2 (proteasome assembly chaperone 2)
- PSMB7 (proteasome 20S subunit beta 7)
- PSMB1 (proteasome 20S subunit beta 1)
- SPATA8 (spermatogenesis associated 8)
- XAGE3 (X antigen family member 3)
- PSMB3 (proteasome 20S subunit beta 3)
- PSMB2 (proteasome 20S subunit beta 2)
- PSMA1 (proteasome 20S subunit alpha 1)
- PSMB9 (proteasome 20S subunit beta 9)
- CA10 (carbonic anhydrase 10 (inactive))
